regulatory region DNA binding (GO:0000975)
Caenorhabditis elegans, WormEnrichr library GO Molecular Function AutoRIF

Set type: genes linked to the term through PubMed papers that mention both

Genes (67):
ahr-1, alkb-8, ced-13, ced-3, ced-4, ced-9, cep-1, col-138, col-38, col-49, col-63, cosa-1, daf-12, daf-16, daf-2, dao-5, dnj-24, egl-1, elt-1, elt-2, elt-3, elt-4, elt-7, end-1, end-3,
eor-1, fax-1, fkh-9, hif-1, him-18, him-6, hmg-1.2, hsp-12.2, hsp-16.1, hsp-90, kle-2, kri-1, lag-1, let-60, lin-14, lin-28, lin-29, mab-10, mab-3, mrpl-36, nhr-67, nlg-1, nmr-1, nurf-1, oxi-1,
pop-1, rpl-8, sem-2, sem-4, skn-1, snr-3, somi-1, tni-3, tos-1, ttx-3, twk-16, unc-27, unc-62, vit-2, wdr-23, xol-1, xpf-1
